Organism: Mus musculus
Source: Gene Ontology annotations
Aspect: biological process
Evidence codes: IBA biological aspect of ancestor; IEA electronic annotation; IGI genetic interaction; ISO sequence orthology; ISS sequence or structural similarity

Genes annotated directly (8):
- Il6ra (interleukin 6 receptor, alpha): involved in, ISO
- Stat3 (signal transducer and activator of transcription 3): involved in, ISO
- Jak1 (Janus kinase 1): involved in, ISO
- Cntf (ciliary neurotrophic factor): involved in, IEA; ISS; IBA; ISO
- Cntfr (ciliary neurotrophic factor receptor): acts upstream of or within, IGI with Cntf (occurs in neuron; occurs in dorsal root ganglion) PMID:7585948; IGI with Cntf (occurs in neuron; occurs in brain) PMID:7585948 | involved in, IBA; IEA; ISO
- Lifr (LIF receptor alpha): involved in, IEA; ISO
- Jak2 (Janus kinase 2): involved in, IEA; ISO
- Il6st (interleukin 6 signal transducer): involved in, IEA; ISO

GO term: ciliary neurotrophic factor-mediated signaling pathway
The series of molecular signals initiated by the binding of a ciliary neurotrophic factor (CNTF) to its receptor on the surface of a target cell, and ending with the regulation of a downstream cellular process, e.g. transcription.
Identifier: GO:0070120
Synonyms: ciliary neurotrophic factor-mediated signalling pathway; CNTF-mediated signaling pathway
Parent terms: is a cytokine-mediated signaling pathway
